lingual gyrus, left, peristriate
Homo sapiens, Harmonizome dataset Allen Brain Atlas Adult Human Brain Tissue Gene Expression Profiles

Set type: tissue
Association: gene-tissue associations by differential expression of gene across tissues
Measurement: gene expression by microarray

High expression (167):
RTKN2, SLC38A11, SGCG, OR2L3, PRB2, GCC2, SEPTIN7P2, HDAC4, MYBBP1A, MIS18BP1, ASAP1-IT1, LRRK2, RAI1, MYSM1, OR2L2, PRB1, HTR1F, PXDN, DPP4, GOLGA8CP, PCDH7, GOLGA2P3Y, SPIDR, TRERF1, SH3RF2,
SYCP2, DPY19L2P2, IFT172, SLC39A14, RANBP2, POTEF, LOC100133150, MCF2L2, LOC730234, MTR, VIPR2, AMMECR1, DHX33, KIF5A, MET, SUGP2, ZNF365, DPY19L2, KRR1, FBXO33, OR2AK2, BHLHE40, STOX2, SCN10A, SLC25A12,
CBX7, ATP2B2, CTNNAL1, P4HTM, ARMCX4, BTBD8, GOLGA6L9, LYSMD4, N4BP2L1, NFAT5, MAP3K13, HIVEP2, KRTDAP, PLEKHA5, KCNMB3, PCNT, ZBTB21, BMP8A, MOGAT1, PXYLP1, TDRD1, RFX8, NIPAL2, TAF4B, JDP2,
OXGR1, VSTM2A, KREMEN1, PTGS1, OR2L8, LINC00342, RHBDL3, NR3C2, PDS5B, PDIA5, MAT2B, ANKRD16, ARL4A, MIAT, SLC25A37, OR2L13, MTCL3, ZNF541, TSPYL1, DIAPH1, COL5A1, EEPD1, ANKRD62, ARHGEF7, STAT4,
PIGL, IGFL2, UBP1, MPHOSPH8, SOSTDC1, RGPD4, UGGT2, GREB1, LOC645181, STX6, FAM24A, CDKL1, DCLRE1A, PLEKHA1, MED9, DDHD2, DPP8, MIR600HG, NPHP4, MRPS30, ZC3H7B, TRIM44, SERTAD4, XKR9, LRRC4,
MTUS2, CAMK2G, VCX, VCX2, PIN4P1, KIF5C, WDR4, EML6, ZSCAN12, PSMA3-AS1, C1RL, SOST, RMDN2, PTGR3, EIF4E1B, SLITRK3, ANKRD37, SPAG6, RAD54B, NCKIPSD, SYN3, LINC01106, TAF1D, ETV6, GK,
ADAM32, PLEKHM2, DOCK3, KIF16B, CNTNAP5, LOC283788, GAS7, TBR1, LOC441124, PUS1, RB1CC1, GRHL2, PJVK, LOC728743, SYMPK, SLC25A25, MEF2A

Low expression (193):
SLX9, SLC19A1, ECHDC3, ALKBH7, APRT, ATP8B4, SMAD5-AS1, ARHGAP4, FGGY, SLA, SYCE3, TMCO4, PLD4, POLR2L, MRPL23, IL33, NKAIN4, APOM, OAZ3, INKA1, RSPH14, CYB5R1, TIMM8B, NSMCE1, ZDHHC12,
ZNF229, CNN3, TIMP1, ERP29, HCK, CD99, TRIM27, TUBB2B, DAND5, COL22A1, ARHGAP12, HCST, LINC00671, LTC4S, EIF4EBP1, MGMT, UBA52, MAGIX, CD83, SCUBE2, FXYD1, PGM5-AS1, SMIM30, IFI27L2, TSPAN2,
IL17RD, ROPN1, ST20-AS1, RNF7, CFAP68, GLB1L, FABP5P3, LOC391722, RGS19, MGST1, LAIR1, VPS18, PCBD1, RAVER2, ST20, FCGBP, ALDH9A1, ZNF93, DDAH2, KCTD12, CACFD1, SWI5, FZD1, EPHX2, RDH14,
S100A13, MOCOS, INCA1, EGF, KCNK13, ZAP70, LINC00886, LRRC36, PRMT6, OTOS, CIDEB, PSME1, DAPL1, WTIP, ACOX2, TFDP2, TMEM238, CGAS, HINT2, TCF7L1, BCL7C, PYCARD, UNC93B5, SERF2, EPHX1,
TMEM52, APOBEC3G, NDST4, CHST14, TGFBI, ITGAM, APOBEC3D, RABAC1, CD302, ZNF572, CIB2, AXL, CABP7, S100A16, NAGK, FZD2, JMJD1C-AS1, CLDND2, ADAT3, RNASE6, PYCR1, MANF, IKZF1, SLC16A3, GABRQ,
FAM167A-AS1, DUSP13B, ELL3, APOE, EMP3, TRIL, HSBP1, ABCC6, DHRS2, MTARC1, CBX8, HSD17B14, NFATC1, SELENOM, AK1, ESPNL, TYMP, EPS8L1, MLC1, CHPF, C19orf38, TWIST2, RAB29, S1PR1, MESD,
STK17A, SSR4, NDUFB7, C1QB, SNX2, FOXN3-AS1, TMEM182, OXLD1, JAGN1, ITGAX, TCEA3, DNAH3, LRRC3B, CUBN, CLTCL1, PLXNA3, FOLR2, RFLNA, ZNF480, MDK, AHNAK, RTRAF, PCED1B, DHDDS, SMO,
SSBP1, FAM174C, MYORG, FAH, RRP7BP, MIR99AHG, PPDPF, FHOD1, DUSP9, FBXL8, NECTIN2, POR, PALD1, PKIB, C1QTNF12, MYL5, ACSM5, MTHFS
